Organism: Homo sapiens
Source: Harmonizome dataset COSMIC Cell Line Gene CNV Profiles
Set type: cell line
Association: gene-cell line associations by copy number variation of gene across cell lines
Measurement: copy number variation by microarray

Low copy number (4):
- LDLR (low density lipoprotein receptor)
- UGT2B28 (UDP glucuronosyltransferase family 2 member B28)
- SMARCA4 (SWI/SNF related BAF chromatin remodeling complex subunit ATPase 4)
- CNTNAP3B (contactin associated protein family member 3B)

Set: A427
